Relations of Homo sapiens TRAF3 in curated interaction databases, through Pathway Commons

TRAF3 interacts with ABCC1 (BioGRID) [PMID 21988832]; ABCF1 (BioGRID) [PMID 30770245]; ACAT2 (BioGRID) [PMID 34745083]; ALDH3A1 (BioGRID) [PMID 34745083]; ALPL (HPRD) [PMID 15208311]; APEH (BioGRID) [PMID 34745083]; APOA1 (IntAct) [PMID 33422265]; APOBEC3C (BioGRID) [PMID 21988832]; ASCC1 (IntAct/BioGRID) [PMID 32296183]; ASCC3 (IntAct) [PMID 34591642]; ATF2 (BIND) [PMID 15546613]; ATP1B1 (BioGRID) [PMID 34011520]; AZI2 (BioGRID) [PMID 21903422]; BEX3 (HPRD) [PMID 10514511]; BIRC2 (IntAct/BioGRID/HPRD) [PMID 12571250, 18997794, 20097753, 23524849, 30561431, 33608556]; BIRC3 (IntAct/BioGRID/HPRD) [PMID 12571250, 18997794, 20097753, 23524849, 23612708, 33608556]; BIVM (IntAct/BioGRID) [PMID 32296183]; BLK (BioGRID) [PMID 32779804]; BRAF (IntAct) [PMID 23153539]; C10orf62 (IntAct/BioGRID) [PMID 32296183]; CALCOCO2 (BioGRID) [PMID 29146913, 33545068]; CAP1 (BioGRID) [PMID 34745083]; CARD19 (BioGRID) [PMID 36056146]; CASP2 (BioGRID) [PMID 29875129]; CASP3 (BioGRID/HPRD) [PMID 11098060, 11261798].
TRAF3 interacts with CBLB (BioGRID) [PMID 17878343]; CCDC13 (IntAct/BioGRID) [PMID 32296183]; CCDC184 (IntAct/BioGRID) [PMID 32296183]; CD27 (BioGRID/HPRD) [PMID 9582383, 9794406]; CD40 (BIND/IntAct/DIP/BioGRID/HPRD) [PMID 7527023, 7530216, 7533327, 7859281, 9168896, 9384571 and 19 more]; CDC37 (IntAct/BioGRID) [PMID 32296183]; CDC42 (BioGRID) [PMID 34745083]; CDS2 (BioGRID) [PMID 34745083]; CELF2 (BioGRID) [PMID 28031331]; CFLAR (BioGRID) [PMID 10837247]; CKMT1A (BioGRID) [PMID 34745083]; CKMT1B (BioGRID) [PMID 34745083]; CPVL (IntAct) [PMID 34591642]; CREB1 (BioGRID) [PMID 26755589]; CRTC1 (BioGRID) [PMID 33411856]; CSNK1E (BioGRID) [PMID 26928339, 32779804]; CSNK2A2 (BioGRID) [PMID 34745083]; CUL3 (BioGRID) [PMID 35563538]; DAXX (BioGRID) [PMID 21988832]; DAZL (BioGRID) [PMID 33961781]; DBI (BioGRID) [PMID 34745083]; DCAF7 (IntAct/BioGRID) [PMID 22792062, 34591642]; DDB2 (IntAct) [PMID 34591642]; DDX39A (BioGRID) [PMID 32393512]; DDX3X (BioGRID) [PMID 27980081].
TRAF3 interacts with DDX60 (IntAct) [PMID 34591642]; DHX58 (BioGRID) [PMID 29661858]; DIABLO (HPRD) [PMID 12571250]; DISC1 (IntAct) [PMID 31413325]; DYRK1A (IntAct/BioGRID) [PMID 22792062, 34255829, 34591642]; E2F1 (BIND) [PMID 11799067, 15706352, 15731768]; E2F2 (BIND) [PMID 15706352]; E2F3 (BIND) [PMID 15706352]; E2F4 (BIND) [PMID 11799067, 15525513, 15706352, 15782160]; ECH1 (IntAct/BioGRID) [PMID 26186194, 28514442, 33961781]; EDA2R (IntAct/BioGRID/HPRD) [PMID 12270937, 15280356, 26186194, 28514442, 33961781]; EDAR (IntAct/HPRD) [PMID 11035039]; ELK4 (BIND) [PMID 9130707]; ESR1 (BioGRID) [PMID 26186972]; ETV6 (IntAct/BioGRID) [PMID 22792062, 33961781, 34591642, 35140242]; EWSR1 (BioGRID) [PMID 21988832, 35271311]; EXOC7 (IntAct) [PMID 34591642]; EYA3 (BioGRID) [PMID 28675297]; FAM53C (IntAct/BioGRID) [PMID 26186194, 34591642]; FAS (BioGRID) [PMID 7859281]; FOSL1 (BioGRID) [PMID 28049150]; FOXO1 (BioGRID) [PMID 33187908]; GALC (BioGRID) [PMID 22792062]; GMEB1 (IntAct/BioGRID) [PMID 32514408]; GMEB2 (IntAct/BioGRID) [PMID 32296183].
TRAF3 interacts with GPI (BioGRID) [PMID 34745083]; GRIN1 (HPRD) [PMID 10862698]; GRIN2D (HPRD) [PMID 10862698]; GSTO1 (BioGRID) [PMID 34745083]; GSTP1 (BioGRID) [PMID 34745083]; GUCY1B1 (BioGRID) [PMID 34745083]; HDHD3 (BioGRID) [PMID 34745083]; HECTD3 (BioGRID) [PMID 33608556]; HEMGN (BioGRID) [PMID 32296183]; HNRNPC (BioGRID) [PMID 28031331]; HNRNPU (BioGRID) [PMID 36752613]; IFIT3 (BioGRID) [PMID 21813773]; IFT25 (IntAct/BioGRID) [PMID 32296183]; IKBKE (IntAct/BioGRID) [PMID 19380580, 22079989, 23308279, 24763515, 26519536, 27980081 and 4 more]; IKBKG (BioGRID) [PMID 22901541]; IL15 (IntAct/BioGRID) [PMID 21988832]; IL17RA (BioGRID) [PMID 28219902]; IL1B (DIP) [PMID 16306937]; IL1RAP (IntAct/DIP) [PMID 16306937]; IP6K3 (IntAct/BioGRID) [PMID 32296183]; IRF1 (BioGRID) [PMID 21903422]; IRF3 (BioGRID) [PMID 22079989, 27980081]; JUN (BIND) [PMID 15546613]; KIAA0232 (IntAct) [PMID 34591642]; KRT38 (BioGRID) [PMID 33961781].
TRAF3 interacts with LGALS3BP (BioGRID) [PMID 31404116]; LNX1 (IntAct/BioGRID) [PMID 32296183]; LTBR (BIND/IntAct/DIP/BioGRID/HPRD) [PMID 7859281, 9122217, 9162022, 9388227, 10799510, 12571250 and 6 more]; MALT1 (IntAct) [PMID 19917778]; MAML2 (BioGRID) [PMID 33411856]; MAP1LC3B (BioGRID) [PMID 33545068]; MAP2K1 (HPRD) [PMID 8626767]; MAP3K14 (BIND/IntAct/BioGRID/HPRD) [PMID 9275204, 11278268, 14743216, 15084608, 15208311, 18997794 and 10 more]; MAP3K5 (BioGRID) [PMID 9774977, 32445435]; MAP3K7 (BioGRID) [PMID 26882989]; MAVS (IntAct/DIP/BioGRID) [PMID 16858409, 19419966, 19893624, 20080758, 21200404, 21844353 and 27 more]; ME1 (BioGRID) [PMID 34745083]; MFF (BioGRID) [PMID 34745083]; MFN1 (BioGRID) [PMID 32802180]; MSR1 (BioGRID) [PMID 31386800]; MYD88 (BioGRID) [PMID 22011580]; MYT1 (BioGRID) [PMID 22792062]; NCKAP5 (BioGRID) [PMID 33961781]; NEDD4L (BioGRID) [PMID 33608556]; NFATC2IP (BioGRID) [PMID 11435475]; NFIL3 (IntAct) [PMID 34591642]; NGFR (BioGRID) [PMID 10514511]; NLRX1 (BioGRID) [PMID 21703539]; NMRAL1 (BioGRID) [PMID 24763515]; NTAQ1 (IntAct/BioGRID) [PMID 32296183].
TRAF3 interacts with NUDCD2 (BioGRID) [PMID 32665550]; NUMA1 (IntAct) [PMID 34591642]; NUP62 (BioGRID/HPRD) [PMID 10781837, 33961781]; OPTN (BioGRID) [PMID 20174559]; ORC3 (IntAct) [PMID 34591642]; OTUB1 (BioGRID) [PMID 19996094, 24763515, 31386800]; OTUB2 (BioGRID) [PMID 19996094]; OTUD5 (BioGRID/HPRD) [PMID 17991829, 24763515]; OTUD7B (BioGRID) [PMID 33198776]; PARP9 (IntAct) [PMID 34591642]; PCDH10 (BioGRID) [PMID 33961781]; PDE9A (BioGRID) [PMID 34745083]; PDLIM7 (BioGRID) [PMID 21864338]; PDZD4 (IntAct/BioGRID) [PMID 32296183]; PGM2 (BioGRID) [PMID 34745083]; PIAS2 (IntAct/BioGRID) [PMID 32296183]; PIK3R2 (BioGRID) [PMID 34745083]; PINK1 (BioGRID) [PMID 31139191]; PISD (BioGRID) [PMID 34745083]; POLA1 (IntAct) [PMID 34591642]; POM121 (IntAct/BioGRID) [PMID 32296183]; POM121C (BioGRID) [PMID 32296183]; PPP1CC (BioGRID) [PMID 24586659]; PPP3CA (BioGRID) [PMID 22715070]; PPP3R1 (BioGRID) [PMID 22715070].
TRAF3 interacts with PRKACB (BioGRID) [PMID 28934360]; PRKG2 (BioGRID) [PMID 34745083]; PRKN (BioGRID) [PMID 29903906]; PRMT1 (BioGRID) [PMID 34745083]; PSAT1 (BioGRID) [PMID 34745083]; PSMB8 (IntAct/BioGRID) [PMID 32296183]; PTPN22 (IntAct) [PMID 23871208]; PTPN6 (BioGRID) [PMID 32779804]; PYCARD (BioGRID) [PMID 34745083]; RAD23A (IntAct/BioGRID) [PMID 32296183]; RBL2 (BIND) [PMID 15525513]; RBM14 (BioGRID) [PMID 22792062]; RETSAT (BioGRID) [PMID 34745083]; RIGI (IntAct/DIP) [PMID 20080758, 21844353]; RIPK1 (IntAct/BioGRID/HPRD) [PMID 8612133, 32296183]; RIPK2 (IntAct/BioGRID) [PMID 23333941, 32707033]; RIPPLY1 (IntAct/BioGRID) [PMID 32296183]; RNF126 (BioGRID) [PMID 34643674]; RNF144B (BioGRID) [PMID 31509299]; RNF166 (BioGRID) [PMID 26456228]; RNF216 (BioGRID) [PMID 19893624, 27026194]; RNF4 (IntAct/BioGRID) [PMID 32296183]; RPS27A (DIP) [PMID 23334419]; RRAS2 (HPRD) [PMID 10557073]; SAR1A (IntAct/BioGRID) [PMID 21988832].
TRAF3 interacts with SEC16A (BioGRID) [PMID 22792062]; SHANK3 (IntAct/BioGRID) [PMID 21653829]; SHARPIN (IntAct/BioGRID) [PMID 30561431]; SHPK (IntAct/BioGRID) [PMID 28514442, 33961781]; SLC25A40 (BioGRID) [PMID 34745083]; SLC4A7 (BioGRID) [PMID 34745083]; SMYD3 (BIND) [PMID 15235609]; SNAP29 (IntAct/BioGRID) [PMID 22792062, 26186194, 28514442, 32296183, 33961781]; SPP1 (BioGRID) [PMID 27026194]; SQSTM1 (BioGRID) [PMID 33545068]; SRC (BioGRID/HPRD) [PMID 10635328, 19419966]; SRF (BIND) [PMID 15610731]; STAG2 (IntAct) [PMID 34591642]; STING1 (DIP/BioGRID) [PMID 20080758, 24622840, 27716849]; STK38 (BioGRID) [PMID 28219902]; SYK (BioGRID) [PMID 23962979]; TANK (BIND/IntAct/DIP/BioGRID/HPRD) [PMID 8710854, 12005438, 14517219, 14743216, 17823124, 19380580 and 6 more]; TAX1BP1 (BioGRID) [PMID 21885437, 33545068]; TBK1 (IntAct/BioGRID/HPRD) [PMID 17991829, 19380580, 20174559, 22079989, 22330071, 22792062 and 20 more]; TDP2 (BioGRID/HPRD) [PMID 10764746]; TFG (IntAct/BioGRID) [PMID 22792062, 33411856, 34591642, 35091545]; TICAM1 (BioGRID/HPRD) [PMID 14982987, 16306936, 24577058, 28747347, 31511519]; TIFA (BioGRID) [PMID 35089437]; TLR3 (IntAct/BioGRID) [PMID 21903422]; TLR4 (IntAct/BioGRID) [PMID 21903422, 32802180].
TRAF3 interacts with TLR9 (IntAct/BioGRID) [PMID 21903422]; TNF (BioGRID) [PMID 27307491]; TNFRSF11A (BioGRID/HPRD) [PMID 9774460, 9852070, 10025951, 10635328]; TNFRSF12A (HPRD) [PMID 11728344, 12529173, 12767899]; TNFRSF13B (BioGRID) [PMID 12471121]; TNFRSF13C (BioGRID/HPRD) [PMID 12471121, 15585864, 21041452]; TNFRSF14 (IntAct/BioGRID/HPRD) [PMID 9162022, 10799510]; TNFRSF17 (BioGRID/HPRD) [PMID 10903733]; TNFRSF18 (BioGRID/HPRD) [PMID 10037686, 15944293]; TNFRSF19 (HPRD) [PMID 10809768]; TNFRSF1A (BioGRID) [PMID 7859281]; TNFRSF1B (BioGRID/HPRD) [PMID 7859281, 36185580]; TNFRSF4 (BioGRID/HPRD) [PMID 9418902, 15941918]; TNFRSF8 (BIND/IntAct/BioGRID/HPRD) [PMID 8662842, 9168896, 28514442, 33961781]; TNFRSF9 (BioGRID/HPRD) [PMID 9464265, 15941918]; TNFSF14 (BioGRID/HPRD) [PMID 12571250]; TNIP1 (BioGRID) [PMID 21885437]; TOP1 (IntAct) [PMID 34591642]; TRADD (IntAct/BioGRID/HPRD) [PMID 8565075, 30561431]; TRAF1 (BioGRID) [PMID 9718306, 25996949]; TRAF2 (IntAct/BioGRID/HPRD) [PMID 9718306, 12571250, 14743216, 15383523, 18997794, 21903422 and 3 more]; TRAF3IP1 (IntAct/BioGRID/HPRD) [PMID 10791955, 22079989]; TRAF3IP2 (BioGRID/HPRD) [PMID 12089335, 15485634, 24120361]; TRAF3IP3 (IntAct/BioGRID/HPRD) [PMID 14572659, 31390091, 32366851]; TRAF5 (IntAct/BioGRID/HPRD) [PMID 9718306, 15383523, 21903422, 25241761, 32296183].
TRAF3 interacts with TRAF6 (DIP) [PMID 16306937, 20080758]; TRAIP (BioGRID) [PMID 17544371, 22945920]; TRIM14 (BioGRID) [PMID 24379373]; TRIM24 (BioGRID) [PMID 32324863]; TRIM37 (BioGRID/HPRD) [PMID 11279055]; TROAP (BioGRID) [PMID 22792062]; TSKS (IntAct/BioGRID) [PMID 28514442, 33961781]; UBA52 (DIP) [PMID 23334419]; UBB (DIP) [PMID 23334419]; UBC (IntAct/DIP) [PMID 23334419]; UBE2I (BioGRID) [PMID 24260396, 32296183]; UBE2O (BioGRID) [PMID 23381138]; UCHL1 (BioGRID) [PMID 23717208]; UGP2 (BioGRID) [PMID 34745083]; ULK1 (BioGRID) [PMID 35091545]; USO1 (IntAct/BioGRID) [PMID 21903422, 22792062]; USP1 (BioGRID) [PMID 29138248]; USP17L2 (BioGRID) [PMID 30038267]; USP25 (BioGRID) [PMID 30579117]; USP7 (BioGRID/HPRD) [PMID 11279055, 31666375]; VAV3 (BioGRID) [PMID 27507811]; VIRMA (BioGRID) [PMID 29507755]; WDR5 (IntAct/DIP/BioGRID) [PMID 20080758]; WDR62 (IntAct) [PMID 34591642]; WDR82 (BioGRID) [PMID 26519536].
TRAF3 interacts with ZBP1 (BioGRID) [PMID 21903422]; ZBTB49 (IntAct/BioGRID) [PMID 32296183]; ZC3H12A (BioGRID) [PMID 29920243]; ZMYND11 (IntAct/BioGRID) [PMID 20138174]; ZSCAN4 (IntAct/BioGRID) [PMID 32296183].
TRAF3 is in a complex with MAVS (IntAct) [PMID 14681455, 21200404, 25847972]; STING1 (IntAct) [PMID 14681455, 24622840]; TANK (CORUM) [PMID 14743216]; TBK1 (IntAct) [PMID 14681455, 24622840]; TRAF2 (CORUM) [PMID 14743216].